# mesonephric duct development

Organism: Bos taurus
Source: Gene Ontology annotations
Aspect: biological process
Evidence codes: IEA electronic annotation

The process whose specific outcome is the progression of a mesonephric duct over time, from its initial formation to a mature structure. A mesonephric duct is a tube drains the mesonephros.

Genes annotated directly (1):
- PKD1 (polycystin 1, transient receptor potential channel interacting): involved in, IEA

Further genes annotated to more specific terms (1):
OSR1

Identifier: GO:0072177
Synonyms: Wolffian duct development
Parent terms: is a mesonephric tubule development; is a nephric duct development
Child terms with annotated genes: mesonephric duct morphogenesis (1)
